GO term: autolysosome membrane
Species: Sus scrofa
Database: Gene Ontology annotations
Description: A lipid bilayer that surrounds an autolysosome, a single-membrane-bounded vesicle in which endogenous cellular material is degraded.
Identifier: GO:0120281
Parent terms: is a lysosomal membrane; part of autolysosome
Aspect: cellular component
Evidence codes: IEA electronic annotation

Genes annotated directly: located in, IEA (4):
RAB39A, RAB30, RAB39B, STX17
